Organism: Homo sapiens
Source: Orphanet rare diseases and associated genes

Associated genes (1):
- TRH (thyrotropin releasing hormone): candidate gene tested, (not yet assessed) PMID:20687402

Disease: Isolated thyrotropin-releasing hormone deficiency
Identifier: ORPHA:238670
Parent terms: is a Central congenital hypothyroidism
